GO term: sodium ion export across plasma membrane
Species: Escherichia coli K-12
Database: Gene Ontology annotations
Description: The directed movement of sodium ions from inside of a cell, across the plasma membrane and into the extracellular region.
Identifier: GO:0036376
Synonyms: sodium ion export from cell
Parent terms: is a sodium ion transmembrane transport; is a export across plasma membrane
Aspect: biological process
Evidence codes: IDA direct assay; IEA electronic annotation

Genes annotated directly (2):
- panF (pantothenate:Na(+) symporter): involved in, IEA
- mdtM (multidrug efflux pump/bile salt:H(+) antiporter/Na(+):H(+) antiporter/K(+):H(+) antiporter): involved in, IDA PMID:23701827
